# polydipsia

Organism: Mus musculus (genes given as human orthologs)
Source: Harmonizome dataset MPO Gene-Phenotype Associations
Set type: phenotype
Association: gene-phenotype associations from phenotyping studies of knockout mice
Measurement: association by various assays depending on phenotype

Excessive thirst manifested by excessive fluid intake. (Human Phenotype Ontology, HP_0001959)

Genes (29):
- SLC12A1 (solute carrier family 12 member 1)
- AGT (angiotensinogen)
- UOX (urate oxidase (pseudogene))
- AKR1B1 (aldo-keto reductase family 1 member B)
- LCLAT1 (lysocardiolipin acyltransferase 1)
- AQP2 (aquaporin 2)
- CLN3 (CLN3 lysosomal/endosomal transmembrane protein, battenin)
- NPR3 (natriuretic peptide receptor 3)
- CRH (corticotropin releasing hormone)
- KCNJ1 (potassium inwardly rectifying channel subfamily J member 1)
- CD63 (CD63 molecule)
- CDK4 (cyclin dependent kinase 4)
- IRS2 (insulin receptor substrate 2)
- INS (insulin)
- TRPV5 (transient receptor potential cation channel subfamily V member 5)
- AVPR2 (arginine vasopressin receptor 2)
- GLIS2 (GLIS family zinc finger 2)
- REN (renin)
- SCARB2 (scavenger receptor class B member 2)
- HPRT1 (hypoxanthine phosphoribosyltransferase 1)
- PDSS2 (decaprenyl diphosphate synthase subunit 2)
- NEDD4L (NEDD4 like E3 ubiquitin protein ligase)
- SCTR (secretin receptor)
- SIRT1 (sirtuin 1)
- LEPR (leptin receptor)
- AQP3 (aquaporin 3 (Gill blood group))
- PSAP (prosaposin)
- ATP6V0A4 (ATPase H+ transporting V0 subunit a4)
- SLC2A9 (solute carrier family 2 member 9)

Link: http://www.informatics.jax.org/searches/Phat.cgi?id=MP:0001426
